Disease: osteoarthritis
Species: Saccharomyces cerevisiae S288C
Database: Alliance of Genome Resources disease annotations
Description: An arthritis that has material basis in worn out cartilage located in joint.
Identifier: DOID:8398
Synonyms: degenerative arthritides; Degenerative Arthritis; degenerative joint disease; DIPOA; GOA1; hypertrophic arthritis
Parent terms: is a rheumatic disease; is a arthritis; is a Diseases of the Aged
Evidence codes: IEA electronic annotation

Associated genes (29):
- YVC1 (Yvc1p): implicated via orthology, IEA based on TRPV4 (Hsa), Trpv1 (Rno)
- SSA2 (Hsp70 family chaperone SSA2): implicated via orthology, IEA based on Hspa1b (Rno)
- FUS3 (mitogen-activated serine/threonine-protein kinase FUS3): marker via orthology, IEA based on Mapk3 (Rno)
- HSP82 (Hsp90 family chaperone HSP82): marker via orthology, IEA based on HSP90AA1 (Hsa)
- TEF1 (translation elongation factor EF-1 alpha): marker via orthology, IEA based on Eef1a1 (Rno)
- CCC2 (Cu(2+)-transporting P-type ATPase CCC2): implicated via orthology, IEA based on Atp7a (Mmu)
- FMP30 (N-acetylphosphatidylethanolamine-hydrolyzing phospholipase D): marker via orthology, IEA based on Napepld (Rno)
- SSA1 (Hsp70 family ATPase SSA1): implicated via orthology, IEA based on Hspa1b (Rno)
- GLR1 (glutathione-disulfide reductase GLR1): marker via orthology, IEA based on GSR (Hsa)
- IRE1 (bifunctional endoribonuclease/protein kinase IRE1): marker via orthology, IEA based on Ern1 (Rno)
- VPS30 (beclin 1): marker via orthology, IEA based on BECN1 (Hsa), Becn1 (Rno)
- RPS6B (40S ribosomal protein eS6 RPS6B): marker via orthology, IEA based on Rps6 (Rno)
- HSC82 (Hsp90 family chaperone HSC82): marker via orthology, IEA based on HSP90AA1 (Hsa)
- NHP6A (high-mobility group nucleosome-binding protein): marker via orthology, IEA based on HMGB1 (Hsa); IEA based on HMGB1 (Hsa), HMGB2 (Hsa)
- MLC1 (Mlc1p): implicated via orthology, IEA based on Myl3 (Mmu)
- SSA4 (Hsp70 family chaperone SSA4): implicated via orthology, IEA based on Hspa1b (Rno)
- KAR2 (Hsp70 family ATPase KAR2): marker via orthology, IEA based on Hspa5 (Rno)
- CTS2 (putative chitinase): marker via orthology, IEA based on Chi3l1 (Rno), Chit1 (Rno)
- TEF2 (translation elongation factor EF-1 alpha): marker via orthology, IEA based on Eef1a1 (Rno)
- NPP2 (nucleotide diphosphatase/phosphodiesterase NPP2): implicated via orthology, IEA based on Enpp1 (Mmu)
- SNT1 (Snt1p): implicated via orthology, IEA based on NCOR2 (Hsa)
- NPP1 (nucleotide diphosphatase/phosphodiesterase NPP1): implicated via orthology, IEA based on Enpp1 (Mmu)
- RPS6A (40S ribosomal protein eS6 RPS6A): marker via orthology, IEA based on Rps6 (Rno)
- KSS1 (mitogen-activated serine/threonine-protein kinase KSS1): marker via orthology, IEA based on Mapk3 (Rno)
- DGA1 (diacylglycerol O-acyltransferase): marker via orthology, IEA based on DGAT2 (Hsa)
- YPR003C (uncharacterized protein): implicated via orthology, IEA based on SLC26A2 (Hsa)
- SSA3 (Hsp70 family ATPase SSA3): implicated via orthology, IEA based on Hspa1b (Rno)
- ABF2 (DNA-binding protein ABF2): marker via orthology, IEA based on HMGB1 (Hsa), HMGB2 (Hsa); IEA based on HMGB1 (Hsa)
- ATG8 (ubiquitin-like protein ATG8): marker via orthology, IEA based on Map1lc3a (Rno)
